DNA clamp unloader activity
Danio rerio, Gene Ontology annotations

Facilitating the opening of the ring structure of the PCNA complex, or any of the related sliding clamp complexes, and their removal from the DNA duplex, driven by ATP hydrolysis.

Identifier: GO:0061860
Synonyms: DNA clamp unloading activity
Parent terms: is a ATP-dependent activity, acting on DNA
Aspect: molecular function
Evidence codes: IBA biological aspect of ancestor

Genes annotated directly (2):
- atad5a (ATPase family AAA domain containing 5a): enables, IBA
- atad5b (ATPase family AAA domain containing 5b): enables, IBA
